GO term: sensory perception of chemical stimulus
Species: Sus scrofa
Database: Gene Ontology annotations
Description: The series of events required for an organism to receive a sensory chemical stimulus, convert it to a molecular signal, and recognize and characterize the signal. This is a neurological process.
Identifier: GO:0007606
Synonyms: chemosensory perception
Parent terms: is a sensory perception
Child terms with annotated genes: sensory perception of smell (1453); detection of chemical stimulus involved in sensory perception (1475); sensory perception of taste (33)
Aspect: biological process
Further genes annotated only to more specific terms: 1430
Evidence codes: IBA biological aspect of ancestor; IEA electronic annotation

Genes annotated directly: involved in, IEA (75):
- A0A8D0MHF4
- LOC106508080 (olfactory receptor 7E24-like)
- A0A287AWD0
- LOC100517451 (olfactory receptor 1J4-like)
- LOC110259755 (olfactory receptor 7C2-like)
- LOC110258521 (olfactory receptor-like protein OLF4)
- A0A287AG14
- LOC100738814 (vomeronasal type-1 receptor 4)
- A0A8W4FGL9
- LOC100516336 (olfactory receptor 1G1-like)
- LOC110258501 (olfactory receptor 7A17-like)
- LOC110259704 (olfactory receptor 1J4-like)
- LOC110258515 (olfactory receptor 7A17-like)
- I3LAA8
- LOC110259039
- LOC100622750 (vomeronasal type-1 receptor 1)
- LOC100738896 (vomeronasal type-1 receptor 4)
- LOC110259650 (olfactory receptor 7E24-like)
- LOC100523890 (olfactory receptor 7A17-like)
- LOC110259901 (olfactory receptor 7A17)
- LOC110259626 (olfactory receptor 7A17-like)
- LOC110261298 (vomeronasal type-1 receptor 4-like)
- LOC110258546 (olfactory receptor 7E24-like)
- LOC100524604 (olfactory receptor 1J4-like)
- LOC110261364 (vomeronasal type-1 receptor 4-like)
- LOC110259623 (olfactory receptor 7A17-like)
- LOC110258575
- LOC100513718 (olfactory receptor 7D4-like)
- LOC100515649 (olfactory receptor 7G2-like)
- LOC100626271 (olfactory receptor 7A17-like)
- A0A286ZJM3
- LOC110259026
- A0A8D1III2
- LOC100511247 (olfactory receptor 7A17-like)
- A0A8W4FJS0
- LOC100523660 (olfactory receptor 1J4-like)
- LOC110259175 (olfactory receptor 7E24-like)
- LOC100520313 (vomeronasal type-1 receptor 4)
- LOC110259676
- A0A287ASD2
- I3L8A5
- A0A5G2R1D2
- LOC110259644 (olfactory receptor 7C1-like)
- A0A8D0QSD6
- LOC100523835 (olfactory receptor 1L8-like)
- A0A8W4FM52
- A0A0G3VP86
- LOC102167894 (vomeronasal type-1 receptor 4)
- LOC110257108 (olfactory receptor 1J4-like)
- LOC100520543 (olfactory receptor 7C1-like)
- A0A8W4FCL7
- LOC100624207 (olfactory receptor 7G2-like)
- A0A8W4FMS2
- LOC100511363 (olfactory receptor 1J4)
- A0A8W4F978
- LOC110258959 (olfactory receptor 1L3)
- LOC110259627 (olfactory receptor 7A17-like)
- A0A8W4FAY5
- A0A287AMQ5
- LOC110258978 (olfactory receptor 1Q1-like)
- LOC100512888 (olfactory receptor 7D4-like)
- LOC110257099 (olfactory receptor 1J4-like)
- LOC110259694 (olfactory receptor 1J4-like)
- A0A4X1TCW8
- LOC100521356 (olfactory receptor 1J4-like)
- LOC110259632 (olfactory receptor 7G2-like)
- A0A287A6S4
- LOC110259022 (olfactory receptor 7E178-like)
- F1SLL7
- LOC100624632 (vomeronasal type-1 receptor 4)
- A0A8W4FHR2
- LOC100626190 (olfactory receptor 7A17-like)
- A0A5G2R4Y4
- TAAR3 (trace amine associated receptor 3)
- A0A5G2QRZ0

Genes annotated directly: involved in, IBA (4):
CNGA2, CNGA4, GNAL, GNAS
